Transcription factor: PCGF5 (polycomb group ring finger 5)
Species: Homo sapiens
Database: TFLink, small- and large-scale evidence

Targets (3):
FBXL14, MCC, PLEKHG2
